choline kinase activity
Homo sapiens, Gene Ontology annotations

Catalysis of the reaction: ATP + choline = ADP + choline phosphate + 2 H+.

Identifier: GO:0004103
Parent terms: is a kinase activity; is a phosphotransferase activity, alcohol group as acceptor
Aspect: molecular function
Evidence codes: EXP inferred from experiment; IBA biological aspect of ancestor; IDA direct assay; IEA electronic annotation; TAS traceable author statement

Genes annotated directly (2):
- CHKA (choline kinase alpha): enables, TAS PMID:10363580; EXP PMID:17007874; IDA PMID:19915674; IDA PMID:23416529; 5 more
- CHKB (choline kinase beta): enables, IDA PMID:19915674; EXP PMID:21665002; IEA; IBA
